Organism: Homo sapiens
Source: miEAA, miRPathDB GO Biological process mature

microRNAs (2):
- hsa-miR-125a-5p
- hsa-miR-29b-1-5p

microRNA set: eating behavior
